Organism: Homo sapiens
Source: Harmonizome dataset Pathway Commons Protein-Protein Interactions
Set type: interacting protein
Association: protein-protein associations from low-throughput or high-throughput protein-protein interaction data
Measurement: association by data aggregation

Genes (17):
ACTN2, ANKRD1, CKM, DYSF, JMJD1C, MYBPC2, MYH7, MYH9, NEB, PRKACA, RPS6, RYR1, SEC31A, TAF1, TERF2, TNNT1, TTN

Set: MYOM2
myomesin 2. The giant protein titin, together with its associated proteins, interconnects the major structure of sarcomeres, the M bands and Z discs. The C-terminal end of the titin string extends into the M line, where it binds tightly to M-band constituents of apparent molecular masses of 190 kD and 165 kD. The predicted MYOM2 protein contains 1,465 amino acids. Like MYOM1, MYOM2 has a unique N-terminal domain followed by 12 repeat domains with strong homology to either fibronectin type III or immunoglobulin C2 domains. Protein sequence comparisons suggested that the MYOM2 protein and bovine M protein are identical. [provided by RefSeq, Jul 2008] (NCBI Entrez Gene Database, 9172)
Link: http://www.ncbi.nlm.nih.gov/gene/9172
